# paired fin

Organism: Danio rerio
Source: ZFIN single-gene phenotypes, by affected structure or process
Aspect: zebrafish anatomy

Fin that is one of a pair located ventrally on the organism.

Genes whose perturbation gives this phenotype (5):
- kat2a (lysine acetyltransferase 2A): (morphology) WT + CRISPR1-kat2a ZDB-PUB-171128-11; (absent) WT + CRISPR1-kat2a ZDB-PUB-171128-11; (absent) WT + MO2-kat2a ZDB-PUB-171128-11; 7 more
- tbx5a (T-box transcription factor 5a): (decreased size) WT + MO1-tbx5a ZDB-PUB-171128-11; (morphology) WT + MO1-tbx5a ZDB-PUB-171128-11; (absent) WT + MO1-tbx5a ZDB-PUB-171128-11; 4 more
- kat2b (lysine acetyltransferase 2B): (decreased size) WT + CRISPR1-kat2b ZDB-PUB-171128-11; (decreased amount) WT + CRISPR1-kat2b ZDB-PUB-171128-11; (absent) WT + MO3-kat2b ZDB-PUB-171128-11; 7 more
- gja1b (gap junction protein alpha 1b): (shortened) gja1b<dmh35/+> ZDB-PUB-170825-12
- aqp3a (aquaporin 3a): (decreased size) aqp3a<tXGU1/tXGU1> ZDB-PUB-170517-10; (decreased size) aqp3a<tVE1/tVE1> ZDB-PUB-170517-10; (decreased size) aqp3a<tWGU2/tWGU2> ZDB-PUB-170517-10; 1 more

Further genes annotated to more specific terms (256):
acvr1l ahr2 aldh1a2 aldh7a1 apa apc aqp1a.1 arl6ip1 atp6v0ca atp6v1b2b b3galt6 b3gat3 b4galt7 bbs7 bcl2l16 bhlha9 bmp10 bmp1a bmp7a bot brk camk2b2 capzb ccdc141 ccdc40
ccn2a cfdp1 chaf1b chd7 chrd chsy1 cog4 col1a1a cpsf1 cpsf4 crbn creb3l2 csm csnk1a1 ctcf cul4a cxcl12a cyp26a1 cyp26b1 cyp26c1 dad dhrs9 dhx15 disc1 disp1
dll4 dul eda edar edn1 eif2ak3 elf3 enpp1 ep300a erc1b esco2 evx1 ext2 extl3 ezh2 fgf10a fgf16 fgf20a fgf24 fgf8a fibinb fignl1 fosab foxc1a foxl1
fras1 frem1a frem2a ful gdf11 gdf5 gle1 gnptab gpatch3 gsk3ba ham hand2 hdac1 hen hes4 hhip hmcn1 hmx4 hoxa13a hoxa13b hspa12b hspa8 hyd ids irx1a
isl1a itga3b jag2b jaw kcnk5b kctd10 kno kremen1 lama5 lef1 let llgl2 lmo4la lof lpin1a lrp4 mafbb masp1 med10 med12 med14 meox1 met mib1 mif
mir27a mko mpc1 mpc2b mtc mtm1 mylpfa nbl1 ndst1a nedd8 nomo nrg2a opa1 osr1 osr2 ostn panx3 parp3 pax3b pax7a pax7b pbx4 pcxb pdha1a pdlim7
perp pes1 pi4kaa pknox1.1 plcb3 pmm2 polr1a pos ppox prdm1a ptch1 rab11fip4a rarab rdy rerea ric1 rix rnf2 rspo2 rtn4b sar1b sec13 sec23a sec24d sh3pxd2b
shha shox si:ch211-185a18.2 slc10a7 slc35b2 slc43a2a smad1 smarcc1a smo smoc1 sox9a sox9b sp7 sparc sph stat3 stn sto stp_m365 sub sufu sumf1 szl taf1 tbx16
tbx4 tbx5b tcf7 tgfb3 tmem260 tp63 trim33 tut uba2 ugdh unc45b unm_au21 unm_dhi862 unm_m105 unm_m110 unm_m142 unm_m180 unm_m203 unm_m360 unm_m361 unm_m399 unm_m483 unm_m565 unm_m572 unm_m658
unm_m708 unm_m719 unm_m738 unm_m756 unm_t30292 unm_t30508 unm_t30601 unm_t30629 unm_t30867 unm_t30926 unm_t31148 unm_t31489 unm_ti205 unm_ti236 unm_tl17a unm_tm136 unm_to119e unm_to219 unm_tv42b unm_tx239 unm_ty118a unm_ty22e uxs1 vav2 vstm2lb
waslb wls wnt2ba zc4h2 zhi zon

Identifier: ZFA:0005596
Parent terms: is a anatomical entity; is a fin
Child terms with annotated genes: paired fin skeleton (60); pectoral fin (255); pelvic fin (16)
